GO term: glucan 1,3-alpha-glucosidase activity
Species: Xenopus tropicalis
Database: Gene Ontology annotations
Description: Catalysis of the hydrolysis of terminal (1->3)-alpha-D-glucosidic links in 1,3-alpha-D-glucans.
Identifier: GO:0033919
Parent terms: is a alpha-glucosidase activity
Aspect: molecular function
Evidence codes: IBA biological aspect of ancestor; IEA electronic annotation

Genes annotated directly (1):
- ganab (glucosidase II alpha subunit): enables, IEA; IBA
